Organism: Danio rerio
Source: ZFIN single-gene phenotypes, by affected structure or process
Aspect: zebrafish anatomy

Genes whose perturbation gives this phenotype (1):
- tesmin (testis expressed metallothionein like protein): (increased distribution) tesmin<zf3606/zf3606> (AB) ZDB-PUB-220317-5

Phenotype: periventricular nucleus
Diencephalic nucleus which is the periventricular part of the ventral hypothalamic zone. From Neuroanatomy of the Zebrafish Brain.
Identifier: ZFA:0000260
Synonyms: periventricular nuclei; ventral zone of periventricular hypothalamus
Parent terms: is a diencephalic nucleus; part of ventral hypothalamic zone
